Organism: Mus musculus
Source: Mouse Genome Informatics, Mammalian Phenotype annotations of single-gene genotypes

Genes whose perturbation gives this phenotype (3):
- Foxi3 (forkhead box I3): Foxi3<em1Ybz>/Foxi3<em1Ybz> PMID:37041148
- Mn1 (Mn1 proto-oncogene, transcriptional regulator): Mn1<tm1Ecz>/Mn1<+> PMID:15870292
- Prrx1 (paired related homeobox 1): Prrx1<tm1Tex>/Prrx1<tm1Tex> PMID:7758948

Phenotype: pterygoid bone hypoplasia
decrease in the number of normal cells in normal arrangement in the pterygoid bone, typically resulting in decreased size
Identifier: MP:0004455
Synonyms: hypoplastic pterygoid bone
Parent terms: is a small pterygoid bone
